Organism: Homo sapiens
Source: Enrichr library GO Biological Process 2026
Set type: genes annotated to a Gene Ontology biological process
Resource: http://www.geneontology.org/

Genes (148):
ACOD1, ADIPOQ, AHR, ALOX5, AOAH, APOA1, APOE, ARNT, ATG12, ATG5, AURKB, BANF1, C1QBP, C1QTNF3, CACTIN, CCN3, CD69, CDH5, CEP63, CLEC12A, CXCL17, CYLD, DDX39A, DHX58, DTX4,
ELANE, ELF4, ENPP3, EXTL3, FAM76B, FEM1A, FFAR4, FNDC4, FPR2, FXR1, GATA3, GBA1, GHRL, GHSR, GPER1, GPR31, GPS2, IFI16, IFT54, IL10, IL10RA, IL10RB, IL13, IL13RA2, IL18R1,
IL1A, IL1B, IL1R1, IL1R2, IL1RAP, IL1RN, IL22, IL22RA1, IL22RA2, IL36R, IL36RN, IL37, IL4, ILRUN, IRAK3, IRGM, ISL1, ITCH, KLF4, LPCAT3, LRFN5, LYAR, MACIR, MAPK7, MAPKBP1,
MEFV, METRNL, MFHAS1, MMP26, MUL1, MVK, NFATC1, NFKB1, NLRC3, NLRP12, NLRP3, NLRP4, NMI, NR1D1, NR1H2, NR1H3, NR1H4, NR4A3, NR5A2, OTULIN, PARP1, PCBP2, PDCD1, PIM1, PPARA,
PPARD, PPARG, PPM1B, PPP1R13L, PRKCD, PRMT2, PRMT2IP, PROC, PTGER4, PTGIS, PTPN2, PTPN6, PYDC2, RB1, REG3A, RNF26, RORA, SAA1, SELENOS, SFN, SHARPIN, SIGIRR, SIRPA, SLC39A8, SMAD3,
SMPDL3B, STAT3, TEK, TIPE2, TMEM219, TMSB4X, TNFAIP3, TNFAIP6, TNFRSF1A, TNFRSF6B, TNFSF14, TRAFD1, TREX1, TRIM21, TRIM45, TRIM65, TYRO3, UACA, UBAC2, USP38, VPS35, YWHAZ, ZDHHC18

Set: Negative Regulation of Defense Response (GO:0031348)
